# MP_DECREASED_LACTATE_DEHYDROGENASE_LEVEL

Organism: Mus musculus
Source: MSigDB 2026.2.Mm, Mammalian Phenotype Ontology

reduced level of the tetrameric enzyme that, along with the coenzyme NAD+, catalyzes the interconversion of lactate and pyruvate

Members (25):
Ndufs3 Fam234b Nlrp3 Bbc3 Slc35f1 Ptgs2 Pcmt1 Nlrp1b Cog2 Phf7 Cth Cpb2 Epc2 Miga2 Sptbn1 Amfr Ldha Eif4e3 Fto Agpat3 Nf1 Ift20 Cdipt Nlrc4 Arv1

Exact source: MP:0005571
